GO term: integrin activation
Species: Bos taurus
Database: Gene Ontology annotations
Description: The aggregation, arrangement and bonding together of an integrin, a heterodimeric adhesion receptor formed by the non-covalent association of particular alpha and beta subunits, that lead to the increased affinity of the integrin for its extracellular ligands.
Identifier: GO:0033622
Synonyms: integrin complex activation; integrin complex assembly
Parent terms: is a protein-containing complex assembly
Aspect: biological process
Evidence codes: IBA biological aspect of ancestor; IEA electronic annotation; ISS sequence or structural similarity

Genes annotated directly (6):
- FERMT3 (FERM domain containing kindlin 3): involved in, ISS; IBA
- COL16A1 (collagen type XVI alpha 1 chain): involved in, IEA
- MZB1 (marginal zone B and B1 cell specific protein): involved in, ISS
- ITGB1BP1 (integrin subunit beta 1 binding protein 1): involved in, ISS; IEA
- TLN1 (talin 1): involved in, IEA
- FN1 (fibronectin 1): involved in, IEA
